Organism: Dictyostelium discoideum
Source: Gene Ontology annotations
Aspect: cellular component
Evidence codes: IBA biological aspect of ancestor; ISS sequence or structural similarity

Genes annotated directly (1):
- ints7 (armadillo-like helical domain-containing protein): part of, ISS; IBA

Genes annotated directly: part of, ISS (9):
DDB_G0279251, ints3, ints6, ints11, ints2, ints1, ints4, ints9, DDB_G0280285

GO term: INTAC complex
A protein complex containing Integrator and protein phosphatase 2A core enzyme (PP2A-AC) that stably associates with the C-terminus of RNA polymerase II and promotes premature RNA polymerase II transcription termination.
Identifier: GO:0160232
Synonyms: integrator-PP2A complex
Parent terms: is a nuclear protein-containing complex
